Organism: Rattus norvegicus
Source: Gene Ontology annotations
Aspect: biological process
Further genes annotated only to more specific terms: 437
Evidence codes: IBA biological aspect of ancestor; IEA electronic annotation; IMP mutant phenotype; ISO sequence orthology; ISS sequence or structural similarity

Genes annotated directly (11):
- Cdk10 (cyclin-dependent kinase 10): involved in, IEA
- Cdkn1a (cyclin-dependent kinase inhibitor 1A): acts upstream of or within, ISO | involved in, IEA
- Cyld (CYLD lysine 63 deubiquitinase): involved in, IBA; ISO
- Foxm1 (forkhead box M1): involved in, IBA; ISO
- Myc (MYC proto-oncogene, bHLH transcription factor): involved in, IMP PMID:12070150
- Pim3 (Pim-3 proto-oncogene, serine/threonine kinase): involved in, ISS; IBA; IEA; ISO
- Rb1 (RB transcriptional corepressor 1): acts upstream of or within, ISO | involved in, IEA; ISO
- Rprm (reprimo, TP53 dependent G2 arrest mediator homolog): acts upstream of or within, ISO | involved in, IBA
- Sik1 (salt-inducible kinase 1): involved in, ISS; IEA; ISO
- Tnf (tumor necrosis factor): involved in, IEA
- Xpc (XPC complex subunit, DNA damage recognition and repair factor): involved in, IEA

Genes annotated directly: involved in, IEA; ISO (8):
Gmnn Brd7 Stox1 Nek9 Afap1l2 Ttc28 Ttll12 Ints13

Genes annotated directly: acts upstream of or within, ISO (12):
Cdkn1b, Birc5, Tp73, Foxg1, Rpa3, Zmpste24, Ascl1, Aatf, Rad50, Hdac3, Tp53, Ptch1

Genes annotated directly: involved in, ISO (8):
- Mcidas
- Fbxo5 (F-box protein 5)
- Thap1 (THAP domain containing 1)
- Sirt1 (sirtuin 1)
- Bex4 (brain expressed, X-linked 4)
- Iqgap1 (IQ motif containing GTPase activating protein 1)
- Dapk3 (death-associated protein kinase 3)
- Plk1 (polo-like kinase 1)

Genes annotated directly: involved in, IBA (6):
Cdk5rap3, Cdc26, Pim1, Mastl, Pim2, Ywhae

Genes annotated directly: involved in, ISS; ISO (4):
Sdcbp, Hnrnpu, Asah2, Nek7

Shown not to apply (3):
- Cdk9 (cyclin-dependent kinase 9): involved in, ISO
- Rnf20 (ring finger protein 20): involved in, ISO
- Rnf40 (ring finger protein 40): involved in, ISO

GO term: regulation of mitotic cell cycle
Any process that modulates the rate or extent of progress through the mitotic cell cycle.
Identifier: GO:0007346
Synonyms: mitotic cell cycle modulation; mitotic cell cycle regulation; modulation of mitotic cell cycle progression; regulation of mitotic cell cycle progression; regulation of progression through mitotic cell cycle
Parent terms: is a regulation of cell cycle
Regulates: regulates mitotic cell cycle
Child terms with annotated genes: regulation of mitotic nuclear division (108); regulation of mitotic cell cycle, embryonic (5); negative regulation of mitotic cell cycle (218); positive regulation of mitotic cell cycle (138); regulation of mitotic cell cycle phase transition (320); regulation of mitotic cell cycle DNA replication (3); regulation of mitotic spindle checkpoint (19); regulation of mitotic DNA damage checkpoint (2)
